GO term: nuclear-transcribed mRNA catabolic process, 3'-5' exonucleolytic nonsense-mediated decay
Species: Mus musculus
Database: Gene Ontology annotations
Description: The chemical reactions and pathways resulting in the breakdown of the nuclear-transcribed mRNA transcript body of an mRNA in which an amino-acid codon has changed to a nonsense codon; occurs when the 3' end is not protected by a 3'-poly(A) tail; degradation proceeds in the 3' to 5' direction.
Identifier: GO:0070478
Synonyms: 3'-5' NMD; 3'-5' nonsense-mediated decay; 3'-5' nonsense-mediated mRNA decay; nuclear-transcribed mRNA breakdown, 3'-5' exonucleolytic nonsense-mediated decay; nuclear-transcribed mRNA catabolism, 3'-5' exonucleolytic nonsense-mediated decay; nuclear-transcribed mRNA degradation, 3'-5' exonucleolytic nonsense-mediated decay
Parent terms: is a nuclear-transcribed mRNA catabolic process, nonsense-mediated decay
Aspect: biological process
Evidence codes: IBA biological aspect of ancestor; IEA electronic annotation; ISO sequence orthology; ISS sequence or structural similarity

Genes annotated directly (3):
- Skic3 (SKI3 subunit of superkiller complex): involved in, ISS; IEA; ISO
- Skic8 (SKI8 subunit of superkiller complex): involved in, ISS; IEA; ISO
- Skic2 (SKI2 subunit of superkiller complex): involved in, ISS; IBA; IEA; ISO
